NCL
Homo sapiens, Harmonizome dataset Pathway Commons Protein-Protein Interactions

nucleolin. Nucleolin (NCL), a eukaryotic nucleolar phosphoprotein, is involved in the synthesis and maturation of ribosomes. It is located mainly in dense fibrillar regions of the nucleolus. Human NCL gene consists of 14 exons with 13 introns and spans approximately 11kb. The intron 11 of the NCL gene encodes a small nucleolar RNA, termed U20. [provided by RefSeq, Jul 2008] (NCBI Entrez Gene Database, 4691)

Link: http://www.ncbi.nlm.nih.gov/gene/4691
Set type: interacting protein
Association: protein-protein associations from low-throughput or high-throughput protein-protein interaction data
Measurement: association by data aggregation

Genes (2845):
A1CF, AAK1, AAMP, AARD, AARS1, AASS, ABCB7, ABCD1, ABCD3, ABCE1, ABCF1, ABCF3, ABHD12, ABLIM1, ABLIM3, ABT1, ACACA, ACADM, ACADS, ACAT1, ACIN1, ACLY, ACO2, ACOT13, ACOT8,
ACOT9, ACOX1, ACP1, ACSL3, ACSL4, ACSL5, ACSM3, ACTA1, ACTA2, ACTB, ACTBL2, ACTC1, ACTG1, ACTG2, ACTL6A, ACTN1, ACTN2, ACTN3, ACTN4, ACTR1A, ACTR1B, ACTR2, ACTR3, ADAMTSL4, ADAP1,
ADAP2, ADD1, ADD3, ADGRF5, ADK, ADNP, ADRM1, AFDN, AFG2A, AFG2B, AFG3L2, AGBL1, AGFG1, AGK, AGL, AGO1, AGO2, AGO3, AGPAT5, AGRN, AHCTF1, AHCY, AHDC1, AHNAK, AHSA1,
AIFM1, AIMP1, AIMP2, AK2, AKAP1, AKAP8, AKAP8L, AKR1C1, AKR7A2, ALAD, ALB, ALDH18A1, ALDH1B1, ALDH1L2, ALDH2, ALDH3A2, ALDH8A1, ALDH9A1, ALDOA, ALDOC, ALG1, ALKBH2, ALKBH5, ALKBH7, ALPI,
ALYREF, AMPD1, ANAPC1, ANK2, ANKFY1, ANKHD1, ANKRD17, ANKRD28, ANKRD30B, ANLN, ANP32A, ANP32B, ANXA1, ANXA2, ANXA4, ANXA6, ANXA7, AP1B1, AP1G1, AP1G2, AP2A1, AP2A2, AP2B1, AP2M1, AP2S1,
AP3B1, AP3B2, AP3D1, APBB1IP, APEH, APEX1, API5, APLP1, APOB, APOBEC3B, APOBEC3C, APOE, APRT, APTX, AQR, ARAP1, ARCN1, ARF1, ARF3, ARF4, ARF5, ARF6, ARFGEF1, ARFGEF2, ARG1,
ARHGAP17, ARHGAP21, ARHGAP32, ARHGAP4, ARHGEF1, ARHGEF11, ARHGEF12, ARHGEF2, ARHGEF6, ARHGEF7, ARID1A, ARID3A, ARID3B, ARL1, ARL2, ARL8A, ARPC1A, ARPC2, ARPC3, ARPC4, ARPC5, ARPC5L, ARR3, ARRB1, ARRB2,
ARSB, ASAH1, ASCC2, ASCC3, ASF1A, ASF1B, ASNS, ASPH, ASS1, ATAD1, ATAD3A, ATAD3B, ATAD3C, ATF2, ATG16L1, ATG3, ATG4A, ATG4B, ATG7, ATIC, ATL3, ATM, ATP1A1, ATP1A2, ATP1A3,
ATP1A4, ATP1B3, ATP2A1, ATP2A2, ATP2A3, ATP2B1, ATP2B2, ATP2B3, ATP2B4, ATP4A, ATP5F1A, ATP5F1B, ATP5F1C, ATP5F1D, ATP5ME, ATP5MF, ATP5MG, ATP5MK, ATP5PB, ATP5PD, ATP5PF, ATP5PO, ATP6AP1, ATP6AP2, ATP6V1A,
ATP6V1B2, ATP6V1G2, ATP6V1H, ATP9A, ATR, ATRX, ATXN10, ATXN2L, AUH, AUP1, AURKA, AURKB, AZGP1, AZI2, AZU1, BABAM1, BABAM2, BACH2, BAG2, BAG3, BAG4, BAG6, BANF1, BAX, BAZ1A,
BCAP31, BCAS2, BCKDHA, BCL2L2-PABPN1, BCL7C, BCLAF1, BCR, BEND5, BLM, BLVRB, BMI1, BMP2K, BMS1, BOLA2, BPIFC, BPTF, BRD8, BRI3BP, BRIX1, BROX, BRWD1, BSG, BSN, BTAF1, BUB1,
BUB1B, BUB3, BUD23, BUD31, BYSL, BZW1, BZW2, C18orf32, C19orf53, C1QBP, C3, C8orf33, CACYBP, CAD, CALCOCO2, CALD1, CALM1, CALML5, CALR, CAMK1D, CAMK2D, CAMK2G, CAMKK2, CAMSAP3, CAND1,
CANX, CAP1, CAPG, CAPN1, CAPN2, CAPNS1, CAPRIN1, CAPZA1, CAPZA2, CAPZB, CARD9, CARM1, CARS1, CASP8, CAT, CAVIN1, CAVIN3, CBL, CBLB, CBR1, CBR3, CBS, CBX3, CBX6, CBX8,
CCAR1, CCDC124, CCDC137, CCDC47, CCDC59, CCDC85C, CCDC86, CCDC88C, CCDC9, CCM2L, CCN1, CCNB1, CCNT1, CCT2, CCT3, CCT4, CCT5, CCT6A, CCT7, CCT8, CD2AP, CD3E, CD4, CD59, CD81,
CDC16, CDC23, CDC27, CDC37, CDC42, CDC42EP1, CDC5L, CDC73, CDH1, CDIPT, CDK1, CDK12, CDK13, CDK2, CDK2AP1, CDK3, CDK4, CDK7, CDK9, CDKN1A, CDKN2A, CDKN2AIP, CDSN, CDYL, CEBPZ,
CELF1, CELF2, CENPF, CENPV, CEP135, CEP350, CEPT1, CFAP410, CFL1, CFL2, CGGBP1, CHAF1A, CHAMP1, CHCHD1, CHCHD3, CHCHD6, CHD1L, CHD3, CHD4, CHD7, CHD8, CHEK1, CHERP, CHI3L1, CHLSN,
CHMP2A, CHMP4B, CHP1, CHTF18, CHTOP, CHUK, CIRBP, CIZ1, CKAP4, CKAP5, CKB, CLASP1, CLGN, CLIC1, CLIC2, CLIC5, CLINT1, CLN6, CLNS1A, CLP1, CLPB, CLPP, CLPX, CLTA, CLTB,
CLTC, CLTCL1, CMAS, CMSS1, CMYA5, CNBP, CNGA3, CNN2, CNN3, CNOT1, CNOT10, CNOT11, CNOT3, CNP, COA5, COA6, COASY, COBLL1, COL17A1, COL18A1, COL8A1, COLGALT1, COMT, COPA, COPB1,
COPB2, COPE, COPG1, COPG2, COPRS, COPS3, COPS5, COPS6, COQ8A, CORO1B, CORO1C, CORO7, COX17, COX4I1, COX5A, COX6C, COXFA4, CPA1, CPAP, CPNE1, CPNE3, CPNE8, CPSF1, CPSF2, CPSF3,
CPSF4, CPSF6, CPSF7, CPT1A, CPT2, CRCP, CRKL, CRYBG1, CRYZ, CSDE1, CSE1L, CSK, CSN2, CSNK1A1, CSNK1A1L, CSNK2A1, CSNK2A2, CSNK2B, CSTA, CSTB, CSTF1, CSTF2, CSTF3, CTCF, CTNNA1,
CTNNB1, CTNND1, CTPS1, CTPS2, CTSA, CTSD, CTSG, CTSH, CTTN, CUL1, CUL2, CUL3, CUL4A, CUL4B, CUL5, CUL9, CWC27, CWF19L1, CWF19L2, CYB5B, CYB5R3, CYFIP1, CYFIP2, CYP2C8, CYP4Z2P,
CYRIA, CYRIB, DAB2, DACT1, DAD1, DAP3, DAPK3, DARS1, DARS2, DAZAP1, DBN1, DBR1, DCAF12L2, DCD, DCTN1, DCTN2, DCUN1D1, DCXR, DDB1, DDB2, DDOST, DDR1, DDRGK1, DDX1, DDX17,
DDX18, DDX19A, DDX19B, DDX20, DDX21, DDX23, DDX24, DDX27, DDX28, DDX39A, DDX39B, DDX3X, DDX3Y, DDX41, DDX42, DDX46, DDX47, DDX5, DDX50, DDX52, DDX54, DDX55, DDX56, DDX6, DECR1,
DECR2, DEK, DENND3, DEPDC7, DFFA, DGAT2L7P, DGCR8, DGKE, DGKG, DGKH, DGKZ, DHCR24, DHCR7, DHRS2, DHRS7, DHRS7B, DHX15, DHX16, DHX30, DHX33, DHX36, DHX37, DHX38, DHX57, DHX8,
DHX9, DIAPH1, DIAPH3, DICER1, DIDO1, DIMT1, DIS3, DIS3L2, DKC1, DLAT, DLD, DLST, DLX4, DMAP1, DMD, DNAAF4, DNAH1, DNAH2, DNAH3, DNAJA1, DNAJA2, DNAJA3, DNAJA4, DNAJB1, DNAJB11,
DNAJB5, DNAJB6, DNAJC10, DNAJC11, DNAJC13, DNAJC7, DNAJC8, DNAJC9, DNM1, DNM1L, DNM2, DNM3, DNMT1, DOCK1, DOCK2, DOCK7, DOCK8, DOK1, DOK7, DPF2, DPM1, DPM3, DPY30, DPYSL2, DRG1,
DSC1, DSC2, DSG1, DSG4, DSP, DST, DTYMK, DUS3L, DUT, DYNC1H1, DYNC1I1, DYNC1I2, DYNC1LI1, DYNC1LI2, DYNC2H1, DYNLL1, E2F3, EBNA1BP2, ECH1, ECPAS, EDC4, EEA1, EED, EEF1A1, EEF1A1P5,
EEF1A2, EEF1B2, EEF1D, EEF1E1, EEF1G, EEF2, EEFSEC, EFTUD2, EGFR, EHD1, EHD4, EHHADH, EHMT2, EIF2AK2, EIF2AK4, EIF2S1, EIF2S2, EIF2S3, EIF3A, EIF3B, EIF3C, EIF3D, EIF3E, EIF3F, EIF3G,
EIF3H, EIF3I, EIF3K, EIF3L, EIF3M, EIF4A1, EIF4A2, EIF4A3, EIF4B, EIF4E, EIF4ENIF1, EIF4G1, EIF4G2, EIF4G3, EIF4H, EIF5, EIF5A, EIF5A2, EIF5B, EIF6, ELAVL1, ELF1, ELMO2, ELOB, ELOC,
ELP1, ELP4, EMD, EMG1, EML4, ENAH, ENO1, ENO2, ENOX2, EP300, EP400, EPB41, EPB41L1, EPB41L2, EPB41L3, EPB41L5, EPDR1, EPHX1, EPN1, EPPK1, EPRS1, EPS15, EPS15L1, EPS8L2, ERCC3,
ERCC6L2, ERG, ERGIC3, ERH, ERI1, ERLIN1, ERLIN2, ERP44, ESCO2, ESD, ESF1, ESR1, ESRP2, ESYT1, ESYT2, ETF1, ETFA, ETS1, ETV6, EWSR1, EXOC1, EXOC2, EXOC3, EXOC4, EXOC5,
EXOC7, EXOSC1, EXOSC10, EXOSC2, EXOSC3, EXOSC4, EXOSC5, EXOSC6, EXOSC7, EXOSC8, EXOSC9, EZH2, EZR, F7, F8, FAF2, FAM120A, FAM162A, FAM186B, FAM91A1, FANCD2, FANCI, FAR1, FARP1, FARSA,
FARSB, FASN, FASTKD2, FAU, FBL, FBXO22, FBXO25, FBXW7, FBXW8, FCF1, FDFT1, FEN1, FER, FERMT1, FERMT3, FGFBP1, FHOD1, FIP1L1, FKBP4, FKBP8, FLCN, FLG, FLG2, FLII, FLNA,
FLNB, FLNC, FLOT1, FLOT2, FMR1, FN1, FNIP1, FOS, FOXK1, FOXK2, FSCN1, FTO, FTSJ3, FUBP1, FUBP3, FUS, FXR1, FXR2, FYCO1, FYTTD1, G3BP1, G3BP2, G6PD, GABARAP, GABARAPL1,
GABARAPL2, GAK, GALE, GALK1, GANAB, GAPDH, GAR1, GARS1, GART, GATAD2A, GATAD2B, GCDH, GCN1, GDF15, GDI2, GEMIN2, GEMIN4, GEMIN5, GFAP, GFM1, GFPT1, GFPT2, GGH, GID8, GIGYF1,
GLA, GLO1, GLRX3, GLUD1, GLYR1, GM2A, GMDS, GMFB, GMPPA, GMPS, GNA12, GNA13, GNA14, GNAI2, GNAI3, GNAL, GNAO1, GNAS, GNAT3, GNB1, GNB1L, GNB2, GNB3, GNB4, GNL2,
GNL3, GOLGA2, GOLGA7, GOLGB1, GP1BB, GPAM, GPATCH4, GPC4, GPC6, GPD2, GPI, GPKOW, GPRC5A, GRB2, GRB7, GRK2, GRK3, GRK5, GRPEL1, GRSF1, GRWD1, GSDME, GSK3A, GSK3B, GSN,
GSPT1, GSTK1, GSTM1, GSTM3, GSTO1, GSTP1, GTF2B, GTF2E1, GTF2E2, GTF2F2, GTF2I, GTF3C1, GTF3C2, GTF3C3, GTF3C4, GTF3C5, GTF3C6, GTPBP1, GTPBP10, GTPBP2, GTPBP4, GUCY2F, GUF1, GULP1, GVINP1,
GYG1, GYS1, GZF1, GZMA, H1-0, H1-1, H1-10, H1-2, H1-3, H1-4, H1-5, H2AC1, H2AC12, H2AC13, H2AC14, H2AC19, H2AC20, H2AC21, H2AC25, H2AC4, H2AC6, H2AC7, H2AJ, H2AX, H2AZ2,
H2BC1, H2BC11, H2BC12, H2BC12L, H2BC13, H2BC14, H2BC15, H2BC17, H2BC18, H2BC21, H2BC26, H2BC3, H2BC5, H2BC7, H2BC9, H3-3A, H3-4, H3C15, H3C2, H4C6, HACD3, HACL2, HADHA, HADHB, HARS1,
HARS2, HASPIN, HAT1, HAX1, HBA2, HBE1, HBG1, HBG2, HBS1L, HBZ, HCK, HDAC1, HDAC2, HDAC6, HDGF, HDLBP, HEATR1, HEATR3, HEBP1, HELLS, HERC2, HEXIM1, HEXIM2, HIGD1A, HIP1,
HIP1R, HIRA, HK1, HK2, HKDC1, HLA-B, HLF, HLTF, HM13, HMGA1, HMGA2, HMGB1, HMGB2, HMGB3, HMGN5, HNF4A, HNRNPA0, HNRNPA1, HNRNPA1L2, HNRNPA2B1, HNRNPA3, HNRNPAB, HNRNPC, HNRNPCL1, HNRNPD,
HNRNPDL, HNRNPF, HNRNPH1, HNRNPH2, HNRNPH3, HNRNPK, HNRNPL, HNRNPLL, HNRNPM, HNRNPR, HNRNPU, HNRNPUL1, HNRNPUL2, HP1BP3, HPRT1, HPSE, HRNR, HS2ST1, HSCB, HSD17B10, HSD17B12, HSD17B4, HSD17B8, HSDL2, HSP90AA1,
HSP90AA2P, HSP90AA4P, HSP90AB1, HSP90AB2P, HSP90AB4P, HSP90B1, HSPA12A, HSPA1B, HSPA1L, HSPA4, HSPA4L, HSPA5, HSPA6, HSPA7, HSPA8, HSPA9, HSPB1, HSPBP1, HSPD1, HSPE1, HSPG2, HSPH1, HTATSF1, HTRA1, HUWE1,
HYOU1, IARS1, ICAM1, IDH1, IDH2, IDH3A, IDH3B, IDH3G, IDI1, IDS, IFI16, IFIH1, IFIT1, IFIT1B, IFIT2, IFIT3, IGF2BP1, IGF2BP2, IGF2BP3, IGF2R, IGHA1, IGHG1, IGHG2, IGHM, IGKC,
IGKV1-5, IGSF8, IK, IKBIP, IKBKB, IKBKE, IKBKG, IL7R, ILF2, ILF3, ILK, ILKAP, IMMT, IMP3, IMPA1, IMPDH2, INA, INPPL1, INTS1, INTS10, INTS12, INTS13, INTS14, INTS15, INTS3,
INTS5, INTS6, IPO13, IPO4, IPO5, IPO7, IPO8, IPO9, IQCB1, IQGAP1, IQGAP2, IQGAP3, IQSEC1, IRAK1, IRGQ, IRS4, ISG20L2, IST1, ISY1, ITCH, ITGA4, ITGA5, ITGAV, ITGB1, ITGB2,
ITGB4, ITPR3, ITSN2, JUP, KANK2, KARS1, KAT2A, KBTBD6, KCNAB1, KCNAB2, KCNH2, KCTD12, KCTD3, KDELR2, KDM1A, KEAP1, KHDRBS1, KHSRP, KIDINS220, KIF11, KIF20B, KIF21A, KIF26A, KIF27, KIF2A,
KIF2C, KIF3A, KIF4A, KIF5A, KIF5B, KIF5C, KIFBP, KIFC1, KLB, KLC1, KLC2, KLF16, KLHL12, KMT2A, KMT2D, KNL1, KPNA1, KPNA2, KPNA4, KPNB1, KRI1, KRR1, KRT1, KRT10, KRT13,
KRT14, KRT15, KRT16, KRT17, KRT18, KRT19, KRT2, KRT24, KRT27, KRT3, KRT31, KRT33B, KRT35, KRT4, KRT5, KRT6A, KRT6B, KRT6C, KRT7, KRT71, KRT73, KRT75, KRT76, KRT77, KRT78,
KRT8, KRT80, KRT82, KRT85, KRT9, KRTCAP2, KTI12, KTN1, KYAT3, L3MBTL3, LACTB, LAD1, LAGE3, LAMA5, LAMB2, LAMP1, LANCL1, LARP1, LARP1B, LARP4, LARP4B, LARS1, LAS1L, LASP1, LBR,
LCK, LCP1, LDHA, LDHAL6A, LDHB, LDLRAP1, LEMD2, LEO1, LETM1, LETM2, LGALS1, LGALS3BP, LGALS7B, LGMN, LIG3, LIMA1, LIMS1, LIN28B, LIN7A, LIN7C, LLGL1, LLGL2, LLPH, LMAN1, LMAN2,
LMNA, LMNB1, LMO7, LONP1, LPCAT1, LPCAT2, LRBA, LRP11, LRP1B, LRP4, LRPPRC, LRRC15, LRRC40, LRRC47, LRRC59, LRRC8C, LRRFIP2, LRRK2, LRWD1, LSG1, LSM1, LSM12, LSM14A, LSM14B, LSM2,
LSM3, LSM4, LSM6, LSM7, LTF, LTV1, LUC7L, LUC7L2, LUC7L3, LUZP1, LUZP2, LYAR, LYPLA1, LYPLA2, LYPLAL1, LYZ, LZTR1, M6PR, MACF1, MACROD1, MACROH2A1, MAD1L1, MAD2L1, MAGED1, MAGED2,
MAGT1, MAIP1, MAP1A, MAP1B, MAP1LC3A, MAP1LC3B, MAP1S, MAP2K2, MAP2K3, MAP2K7, MAP3K1, MAP3K11, MAP3K14, MAP3K7, MAP4, MAP4K4, MAP7D1, MAPK1, MAPK13, MAPK14, MAPK8, MAPKAP1, MAPKAPK2, MAPRE1, MAPT,
MARCKS, MARCKSL1, MARK1, MARK2, MARK3, MARK4, MARS1, MAT2A, MATR3, MAX, MAZ, MBD3, MBNL1, MCCC1, MCCC2, MCF2L, MCM2, MCM3, MCM4, MCM5, MCM6, MCM7, MDC1, MDH2, MDK,
MDM2, MDN1, ME2, MED1, MED4, MELK, MEMO1, MET, METAP2, METTL1, METTL13, METTL16, METTL17, MGME1, MGMT, MICOS13, MICU1, MICU2, MIDEAS, MIF, MKI67, MLEC, MLF2, MLH1, MLKL,
MLLT11, MLST8, MME, MMP2, MMS19, MNDA, MOB1A, MOGS, MORF4L1, MORF4L2, MOV10, MPG, MPHOSPH10, MPO, MPP1, MPP2, MPRIP, MRE11, MRM1, MRPL11, MRPL12, MRPL13, MRPL15, MRPL16, MRPL18,
MRPL19, MRPL22, MRPL40, MRPL41, MRPL43, MRPL48, MRPL9, MRPS11, MRPS12, MRPS14, MRPS15, MRPS16, MRPS17, MRPS18B, MRPS18C, MRPS2, MRPS22, MRPS23, MRPS26, MRPS27, MRPS28, MRPS31, MRPS34, MRPS35, MRPS6,
MRPS7, MRPS9, MRTO4, MSH2, MSH3, MSH5, MSH6, MSI2, MSN, MTA1, MTA2, MTAP, MTDH, MTFMT, MTHFD1, MTHFD1L, MTHFD2, MTOR, MTPN, MTREX, MVP, MYB, MYBBP1A, MYBL1, MYC,
MYCBP2, MYH1, MYH10, MYH14, MYH9, MYL1, MYL12A, MYL12B, MYL4, MYL6, MYL6B, MYO15B, MYO18A, MYO1A, MYO1B, MYO1C, MYO1D, MYO1E, MYO1F, MYO3B, MYO5C, MYO6, MYO9A, MYO9B, MYOCD,
NAA10, NAA15, NAA38, NACA, NACC1, NAP1L1, NAP1L4, NAPA, NAPG, NARS1, NARS2, NASP, NAT1, NAT10, NAT8B, NBN, NBR1, NCAPD2, NCAPD3, NCAPG, NCAPH, NCBP1, NCCRP1, NCKAP1L, NCLN,
NCOA5, NCOA7, NCOR1, NCOR2, NCSTN, NDC80, NDN, NDRG1, NDUFA13, NDUFA2, NDUFA5, NDUFA8, NDUFA9, NDUFAF3, NDUFAF4, NDUFB4, NDUFS1, NDUFS2, NDUFS3, NDUFS7, NDUFV2, NEB, NECAP2, NEDD4, NEDD8,
NEK1, NEK9, NELFA, NELFB, NELFCD, NELFE, NEXN, NFATC2IP, NFIC, NFIL3, NFKB1, NFKB2, NFKBIB, NFX1, NHP2, NIBAN1, NIBAN2, NIF3L1, NIP7, NIPBL, NIPSNAP1, NIPSNAP2, NKAP, NKRF, NKTR,
NME1, NME2, NME4, NMT1, NOA1, NOB1, NOC2L, NOC3L, NOC4L, NOL7, NOLC1, NOM1, NOMO1, NOMO2, NOMO3, NONO, NOP10, NOP14, NOP16, NOP2, NOP53, NOP56, NOP58, NOP9, NOTCH3,
NPLOC4, NPM1, NPM3, NQO1, NQO2, NR2C2, NR2F2, NR2F6, NR3C1, NRDC, NSD2, NSF, NSMAF, NSRP1, NSUN2, NSUN4, NSUN5, NTPCR, NUAK1, NUDC, NUDT1, NUDT16, NUDT16L1, NUDT21, NUF2,
NUFIP2, NUMA1, NUP107, NUP133, NUP153, NUP155, NUP160, NUP205, NUP210, NUP214, NUP37, NUP50, NUP62, NUP88, NUP93, NUP98, NUSAP1, NXF1, OAT, OGA, OGDH, OGDHL, OLA1, OPLAH, ORC2,
ORC3, OSBPL8, OSGEP, OTULINL, OXCT1, OXSR1, P4HA1, P4HA2, P4HB, PA2G4, PABPC1, PABPC3, PABPC4, PABPN1, PACS1, PAFAH1B2, PAFAH1B3, PAICS, PAIP1, PAIP2, PAK1, PAK1IP1, PAK4, PAK5, PAN2,
PARN, PARP1, PARP2, PARP4, PARVA, PARVB, PATL1, PATZ1, PAWR, PAX8, PAXIP1, PBRM1, PBXIP1, PC, PCBD1, PCBP1, PCBP2, PCBP3, PCCA, PCCB, PCF11, PCGF1, PCGF2, PCGF3, PCGF5,
PCGF6, PCLO, PCM1, PCMT1, PCNA, PCYOX1, PDAP1, PDCD10, PDCD11, PDCD5, PDCD6, PDCD6IP, PDE4D, PDF, PDHA1, PDHB, PDIA3, PDIA4, PDIA6, PDLIM5, PDLIM7, PDPK1, PDXK, PEBP1, PECR,
PEF1, PEG10, PEG3, PELO, PELP1, PES1, PFDN2, PFKFB3, PFKL, PFKM, PFKP, PFN1, PFN2, PGAM1, PGAM2, PGAM5, PGAP1, PGD, PGK1, PGM3, PGRMC1, PGRMC2, PHB1, PHB2, PHC2,
PHF3, PHF5A, PHGDH, PHKA2, PI4KA, PIAS1, PICALM, PIGK, PIK3C2A, PIK3R2, PIK3R4, PIM1, PIN1, PIP, PIP4K2A, PITX2, PKM, PKN1, PKN2, PKP1, PKP3, PLA1A, PLAA, PLCD3, PLEC,
PLIN3, PLK1, PLOD1, PLOD2, PLOD3, PLRG1, PLS1, PLS3, PML, PMM1, PMVK, PNKD, PNKP, PNN, PNO1, PNP, PNPLA6, PNPT1, POF1B, POFUT2, POGZ, POLB, POLD1, POLD2, POLD3,
POLDIP2, POLDIP3, POLE, POLG, POLG2, POLR1A, POLR1B, POLR1C, POLR1D, POLR1E, POLR1F, POLR1G, POLR2A, POLR2B, POLR2C, POLR2D, POLR2E, POLR2F, POLR2H, POLR2I, POLR3A, POLR3B, POLR3C, POLR3D, POLR3E,
POLR3F, POLR3H, POLRMT, POP1, POP4, POP5, POTEE, POTEF, POTEKP, POU5F1, PPA1, PPA2, PPAN, PPARGC1A, PPIA, PPID, PPIG, PPIH, PPIL1, PPIL4, PPL, PPM1A, PPM1B, PPM1D, PPP1CA,
PPP1CB, PPP1CC, PPP1R10, PPP1R12A, PPP1R3A, PPP1R8, PPP1R9B, PPP2CA, PPP2CB, PPP2R1A, PPP2R1B, PPP2R2A, PPP2R2B, PPP2R5C, PPP2R5E, PPP3CA, PPP3CB, PPP6C, PPP6R3, PPT1, PRDX1, PRDX2, PRDX3, PRDX4, PRDX6,
PRH2, PRKAA1, PRKAA2, PRKAB1, PRKAB2, PRKACA, PRKACB, PRKAG1, PRKAG2, PRKAR1A, PRKAR2A, PRKCA, PRKCB, PRKCD, PRKCI, PRKCSH, PRKCZ, PRKD1, PRKDC, PRKRA, PRMT1, PRMT5, PRP4K, PRPF19, PRPF3,
PRPF31, PRPF38B, PRPF39, PRPF4, PRPF40A, PRPF6, PRPF8, PRPH, PRPS2, PRR4, PRR5, PRRC2A, PRRC2C, PSIP1, PSMA1, PSMA2, PSMA3, PSMA4, PSMA5, PSMA6, PSMA7, PSMB1, PSMB2, PSMB3, PSMB4,
PSMB5, PSMB6, PSMC1, PSMC2, PSMC3, PSMC4, PSMC5, PSMC6, PSMD1, PSMD11, PSMD12, PSMD13, PSMD14, PSMD2, PSMD3, PSMD4, PSMD5, PSMD6, PSMD7, PSMD9, PSME3, PSME4, PSMG1, PSMG2, PSPC1,
PTBP1, PTBP3, PTCD1, PTCD3, PTCH2, PTGES2, PTGES3, PTGS1, PTGS2, PTK2B, PTPN11, PTPN14, PTPN23, PTRH1, PTRH2, PUF60, PUM1, PUM2, PUM3, PURA, PUS1, PUS7, PUS7L, PWP1, PWP2,
PYCR1, PYCR3, PYGB, PYGL, QARS, QKI, QPCT, RAB10, RAB11A, RAB11B, RAB11FIP5, RAB13, RAB14, RAB15, RAB1A, RAB1B, RAB21, RAB33B, RAB35, RAB39A, RAB3GAP2, RAB5C, RAB6A, RAB7A, RAC1,
RAC2, RAC3, RACGAP1, RACK1, RAD17, RAD18, RAD21, RAD23A, RAD50, RAE1, RAF1, RAI14, RALY, RAMAC, RAN, RANBP1, RANBP2, RANBP6, RANBP9, RANGAP1, RAP1B, RAP2B, RARS1, RARS2, RASAL3,
RASSF1, RASSF5, RAVER1, RB1, RBBP4, RBBP5, RBBP6, RBBP7, RBM10, RBM12, RBM12B, RBM14, RBM15, RBM15B, RBM17, RBM19, RBM22, RBM26, RBM27, RBM28, RBM3, RBM34, RBM39, RBM4, RBM42,
RBM45, RBM4B, RBMS1, RBMX, RBMXL2, RBSN, RCBTB1, RCC1, RCC2, RCN1, RCN2, RCOR1, RDX, RECQL, RECQL5, RELA, RFC1, RFC2, RFC3, RFC4, RFC5, RFT1, RFXAP, RGS3, RHBDD2,
RHOA, RHOT1, RHOT2, RICTOR, RIF1, RING1, RIOK1, RNASE3, RNASEH1, RNF146, RNF2, RNGTT, RNH1, RNMT, RNPEP, RNPS1, RO60, ROCK1, ROCK2, RPA1, RPA2, RPA3, RPF2, RPL10, RPL10A,
RPL10L, RPL11, RPL12, RPL13, RPL13A, RPL13AP3, RPL14, RPL15, RPL17, RPL18, RPL18A, RPL19, RPL21, RPL22, RPL23, RPL23A, RPL24, RPL26, RPL26L1, RPL27, RPL27A, RPL28, RPL29, RPL3, RPL30,
RPL31, RPL32, RPL34, RPL35, RPL35A, RPL36, RPL36A, RPL36AL, RPL37, RPL37A, RPL38, RPL4, RPL5, RPL6, RPL7, RPL7A, RPL7L1, RPL8, RPLP0, RPLP1, RPLP2, RPN1, RPN2, RPP30, RPP38,
RPS10, RPS11, RPS12, RPS13, RPS14, RPS15, RPS15A, RPS16, RPS17, RPS18, RPS19, RPS19BP1, RPS2, RPS20, RPS21, RPS23, RPS24, RPS25, RPS26, RPS27, RPS27L, RPS28, RPS29, RPS3, RPS3A,
RPS4X, RPS4Y1, RPS4Y2, RPS5, RPS6, RPS6KA1, RPS6KA2, RPS6KA3, RPS6KA4, RPS6KA6, RPS6KB2, RPS7, RPS8, RPS9, RPSA, RPTN, RPUSD2, RPUSD3, RRBP1, RRM1, RRP1, RRP12, RRP15, RRP1B, RRS1,
RSL1D1, RSU1, RTCA, RTCB, RTL9, RTRAF, RUVBL1, RUVBL2, RXRB, S100A10, S100A11, S100A16, S100A6, S100A7, S100A8, S100A9, SACK1H, SACM1L, SAFB, SAFB2, SAG, SAMHD1, SAR1A, SAR1B, SARS1,
SART1, SART3, SCAF11, SCAF4, SCAMP3, SCAP, SCCPDH, SCD, SCFD2, SCIN, SCML2, SCO2, SCRIB, SCYL1, SCYL2, SDAD1, SDC3, SDCBP, SDF2L1, SDF4, SDHA, SDHB, SEC13, SEC16A, SEC22B,
SEC23A, SEC23B, SEC24A, SEC24B, SEC24C, SEC31A, SEC31B, SEC61A1, SEC61B, SEC63, SEH1L, SENP3, SEPTIN2, SEPTIN7, SEPTIN9, SERBP1, SERPINB12, SERPINB13, SERPINB2, SERPINB3, SERPINB4, SERPINB8, SERPINH1, SET, SETD2,
SETX, SF1, SF3A1, SF3A2, SF3A3, SF3B1, SF3B2, SF3B3, SF3B4, SF3B5, SFMBT1, SFN, SFPQ, SFXN1, SFXN3, SGPL1, SH3BP1, SHC1, SHMT1, SHMT2, SHOC2, SHROOM3, SIK2, SIK3, SIPA1,
SIRT7, SKP1, SLC16A1, SLC16A3, SLC1A3, SLC1A5, SLC25A1, SLC25A10, SLC25A11, SLC25A12, SLC25A13, SLC25A18, SLC25A19, SLC25A21, SLC25A22, SLC25A24, SLC25A3, SLC25A33, SLC25A4, SLC25A5, SLC25A6, SLC27A2, SLC27A4, SLC2A1, SLC37A4,
SLC39A7, SLC3A2, SLC7A5, SLFN5, SLIRP, SLIT2, SLK, SLTM, SLX9, SMAP1, SMAP2, SMARCA1, SMARCA2, SMARCA4, SMARCA5, SMARCAD1, SMARCAL1, SMARCB1, SMARCC1, SMARCC2, SMARCD1, SMARCE1, SMC1A, SMC2, SMC3,
SMC4, SMCHD1, SMN2, SMPD4, SMU1, SMURF1, SMURF2, SNAP23, SND1, SNIP1, SNRNP200, SNRNP27, SNRNP40, SNRNP70, SNRPA, SNRPA1, SNRPB, SNRPB2, SNRPC, SNRPD1, SNRPD2, SNRPD3, SNRPE, SNRPF, SNRPG,
SNU13, SNUPN, SNW1, SNX3, SON, SOS1, SOX15, SP1, SPAG9, SPART, SPATS2L, SPECC1, SPECC1L, SPI1, SPIN1, SPIN3, SPINDOC, SPR, SPTAN1, SPTBN1, SPTLC1, SQOR, SQSTM1, SREK1, SRI,
SRM, SRP14, SRP19, SRP54, SRP68, SRP72, SRP9, SRPK1, SRPK2, SRPK3, SRPRA, SRPRB, SRPX, SRRM1, SRRM2, SRRT, SRSF1, SRSF10, SRSF11, SRSF2, SRSF3, SRSF4, SRSF5, SRSF6, SRSF7,
SRSF9, SSB, SSBP1, SSR1, SSR3, SSR4, SSRP1, ST13, STAG1, STAT1, STAT2, STAT3, STAT5B, STAU1, STBD1, STIP1, STK10, STK3, STK33, STK38, STK38L, STK4, STMN1, STOM, STOML2,
STON2, STRAP, STRBP, STT3A, STUB1, STX4, STXBP2, STXBP3, STXBP5, SUB1, SUCLG1, SUGT1, SUMO1, SUMO2, SUN2, SUPT16H, SUPT4H1, SUPT5H, SUPV3L1, SURF4, SUZ12, SV2A, SVIL, SWAP70, SYCP2,
SYK, SYMPK, SYNCRIP, SYNE1, SYNGR1, SYNJ2BP, SYNPO, TAB1, TAF1, TAF12, TAF15, TAF9, TAGLN2, TANK, TAOK1, TAOK2, TARDBP, TARS1, TARS2, TBC1D15, TBC1D2B, TBK1, TBKBP1, TBL1XR1, TBL2,
TCEANC2, TCERG1, TCF3, TCF7L2, TCOF1, TCP1, TDP1, TDRD5, TECR, TEFM, TENM3, TERF2, TERT, TEX10, TF, TFAM, TFB2M, TFG, TFPI, TFRC, TGM1, TGM2, TGM3, THAP11, THBS1,
THEM6, THOC1, THOC2, THOC6, THRAP3, THUMPD1, THYN1, TIA1, TIAL1, TIMM10, TIMM13, TIMM23, TIMM50, TIMMDC1, TJP1, TJP2, TK1, TKT, TLN1, TM9SF2, TMC1, TMED10, TMED2, TMED9, TMEM109,
TMEM160, TMEM205, TMEM214, TMEM33, TMOD3, TMPO, TMX1, TNIK, TNK1, TNK2, TNPO1, TNPO2, TNPO3, TNRC6B, TNS2, TNXB, TOE1, TOMM22, TOMM34, TOMM70, TOP1, TOP2A, TOP2B, TOP3A, TOPAZ1,
TOR1AIP1, TOX4, TP53, TP53BP1, TPI1, TPM1, TPM2, TPM3, TPM4, TPP1, TPR, TRA2A, TRA2B, TRAFD1, TRAP1, TRIM21, TRIM23, TRIM25, TRIM28, TRIM29, TRIM41, TRIM45, TRIM56, TRIP12, TRIP13,
TRMT112, TRMT1L, TRMT2A, TRMT6, TRMT61A, TRMT61B, TRPV4, TRRAP, TRUB1, TSG101, TSLIG2, TSLIG3A, TSLIG3B, TSLIG3C, TSN, TSR1, TSR2, TTBK2, TTC1, TTC27, TTC9C, TTK, TTLL12, TTN, TUBA1A,
TUBA1B, TUBA1C, TUBA3C, TUBA3E, TUBA4A, TUBA8, TUBAL3, TUBB, TUBB1, TUBB2A, TUBB2B, TUBB3, TUBB4A, TUBB4B, TUBB6, TUBB8, TUBG1, TUBGCP2, TUBGCP3, TUFM, TUT4, TWF1, TXN, TYMS, U2AF1,
U2AF2, U2SURP, UACA, UBA1, UBA5, UBA52, UBA7, UBAP2L, UBB, UBC, UBD, UBE2C, UBE2L3, UBE2M, UBE2N, UBE2O, UBE2Q1, UBE2S, UBE3C, UBL4A, UBL5, UBR1, UBR2, UBR5, UBTF,
UCHL5, UCK2, UFL1, UGDH, UHRF1, ULK2, ULK3, UNC45A, UNC80, UPF1, UPF2, UQCRC1, UQCRC2, USP10, USP15, USP24, USP39, USP48, USP7, UTP14A, UTP18, UTP23, UTP3, UTRN, VAMP3,
VAMP8, VAPA, VARS1, VARS2, VASP, VAT1, VAV2, VAV3, VCAM1, VCL, VCP, VDAC1, VDAC2, VDAC3, VHL, VIM, VMA21, VPS13D, VPS26A, VPS28, VPS33B, VPS35, VPS4A, VRK1, VSIG8,
VTA1, VTN, WAPL, WASF1, WASF2, WASHC5, WBP2, WDFY3, WDR1, WDR11, WDR18, WDR26, WDR33, WDR36, WDR45B, WDR48, WDR5, WDR6, WDR62, WDR77, WEE1, WIZ, WRN, WWP1, XAB2,
XPA, XPNPEP3, XPO1, XPO4, XPO5, XPO6, XPO7, XPOT, XRCC1, XRCC4, XRCC5, XRCC6, XRN1, XRN2, YAE1, YARS1, YARS2, YBEY, YBX1, YBX3, YES1, YLPM1, YME1L1, YTHDC2, YTHDF1,
YTHDF2, YTHDF3, YWHAB, YWHAE, YWHAG, YWHAH, YWHAQ, YWHAZ, YY1, ZBED4, ZBTB1, ZC2HC1A, ZC3H11A, ZC3H14, ZC3H15, ZC3H4, ZC3HAV1, ZC3HAV1L, ZCCHC3, ZCCHC8, ZFP36, ZFP91, ZFR, ZMPSTE24, ZMYM4,
ZNF121, ZNF148, ZNF207, ZNF24, ZNF281, ZNF300, ZNF326, ZNF33A, ZNF33B, ZNF510, ZNF512B, ZNF638, ZNF689, ZNF717, ZNF787, ZNG1F, ZRANB2, ZW10, ZWILCH, ZYX
